Organism: Homo sapiens
Source: Enrichr library TISSUES Experimental 2025
Set type: genes or proteins expressed in a tissue or cell type
Resource: https://tissues.jensenlab.org/Search

Genes (867):
BFSP2, OAZ1, GLRA3, H2AP, ULBP2, PLA2G2D, KIF25, SYNPO2L, CACNG1, DUSP10, PTH2R, PRR32, OPN1SW, CARD9, ARSH, SLC25A39, LRRC4B, TOPAZ1, OR10A5, NEUROD4, CPLX4, ACY1, RBM5, LINGO4, NUB1,
TRIM17, SYS1, KRT5, PIK3R5, CTNNAL1, INPP5J, PAQR7, KRT12, PLA2G4D, CARTPT, KRT3, TMEM225, NME2, TSR3, NCCRP1, LMO7, KCNA10, FAM163A, IFNA13, ENO1, AIFM1, MTUS2, CNBD2, NHLH1, LKAAEAR1,
GPS2, TAAR5, ANKRD7, TTLL8, OTOP1, LRRC15, HAS3, KRT84, NRN1L, CDC42SE1, MDH2, CSDC2, YPEL4, ASB5, SP7, ADAMTS2, SRRM4, NIPSNAP1, GLT6D1, TERB2, TRAP1, KRT25, PPEF2, NLRP12, FECH,
NEU2, SAXO5, SYNCRIP, SOX8, HTR4, LCNL1, CES5A, XK, ILF2, QRICH2, P2RX7, CANX, KRT6C, WFDC8, PPARGC1A, TMEM52B, SNRNP35, SLC9B1, NADK, ADAD1, CCDC15, SERF2, AIRE, RPL4, PKD2L1,
PDCD1LG2, PAQR9, HPDL, GSR, MS4A5, UCHL1, IFNA7, CITED1, LHB, IZUMO2, ADRA1D, XPNPEP2, SPHKAP, MYRFL, AMZ1, LAMP5, RHBDL3, SIX2, OR6N2, ZC3H14, MRFAP1, GPR152, EN1, LRRC74A, KRT37,
EPS8L3, NMNAT2, ZNF547, PHEX, FBXW10B, ECRG4, CRYL1, ADGRG3, NXPH1, ALOXE3, CLEC17A, DHRS9, ANKRD30A, CRYGN, FGF19, NRIP3, QRFP, KRT79, APH1A, EDAR, TRIB3, CST9, CEP63, PPWD1, VPS54,
MAMSTR, NDUFV1, EEF2, TMPRSS11B, MCHR1, IFNA21, ANO2, DEFB121, HBZ, ZNF280B, IL1A, RMND5A, GPR135, LRRC3, KCNJ12, CHRNA1, RSPRY1, KRT74, FTL, CD1B, SLC35F4, DCAF11, TMEM221, REG4, CYB5D1,
RTP3, S100A5, FFAR3, DNAJC11, GARIN4, AK4, INHBB, OR1S2, OAZ3, TNFRSF1A, NPM1, GOLGA8A, LRRC31, CDC20B, SLC16A14, OR10V1, KRT77, ABCA12, SUOX, CDCP2, JUN, TACR3, MYH1, RXFP3, KIAA2012,
CLPS, ASB10, EPHX3, UQCRFS1, FGL2, MLC1, LY9, PRRG3, ZFR, DLX2, IRX6, TLX3, PLA2G10, EDDM3A, GNB1L, PCDHB13, BEND4, ADGRF4, GPR149, MRGPRD, WDR88, PODNL1, OR6K3, GRIK3, CENPI,
CIMAP1A, FOXI1, SGO1, TAF13, TRIP10, GINS1, ACO2, KBTBD12, RADIL, SCN2B, GRID2IP, FGF17, FAM216B, CLRN1, SLC39A5, APLP2, KLF17, ALDH6A1, RNASE11, OXT, RNF212B, MKLN1, CABP2, AADACL4, OR11H4,
CCDC27, PLA2G5, ADGB, IL25, MCEMP1, OTP, PPIB, EME1, TRIM61, NDUFA10, UQCRC1, NPEPPS, HPD, SMPD1, ST8SIA2, B4GALNT4, KANK4, WNT16, NOBOX, GLRA2, SPINT2, GBX2, CEP55, CDCA2, NKX2-2,
IFT38, DCAF4L2, PCSK2, PHACTR3, JPH3, NQO2, PNLIPRP3, NT5DC4, FCMR, SPANXN4, TMEM215, DACH2, CELSR3, GOLGA6L2, MRPL46, RALY, UBE2U, MYPN, MCF2L2, CETN1, GARIN1B, KHDC3L, OR7C2, MICB, MELK,
IFNA17, BHMT, ZNF683, ZIC1, ST18, IFNA14, PCDHB12, TBX18, CD244, CAPN9, ZNF296, FAH, TMEM123, KRT24, EIF2S3B, TOGARAM2, CRISP3, LRRC18, TPH2, AMH, ATXN1L, FAM78A, BHMT2, DCXR, PDZK1,
KRT36, HTR1A, LRIT2, NIPSNAP2, LHX2, KRT26, CHI3L2, IFNE, PCOLCE2, DEFB1, PRR33, VRTN, FGFBP2, CCR9, BEST3, P4HB, DPYSL4, KCNJ15, GRM8, TNFRSF13B, TEX22, WNT4, SLC52A1, ZNF280A, EIF3L,
DPPA2, FRMPD2, ATP1B1, OR8K1, EREG, RPL7L1, FAM53A, SLC35E1, PRR29, CYP1A1, ABHD14A-ACY1, DBX1, SPAG16, EPHX4, NAPEPLD, PPDPFL, LGI1, NKPD1, FAM209A, OR2D3, RTN4RL1, ZIC3, FKBP1C, GDF6, BLM,
DNMT3B, LDLRAD2, NHEJ1, COL23A1, MYO1H, SPATA12, FOXD3, TBX5, SORD, RPS19, DCDC2C, VIPR2, ZFHX2, KLK10, TRIM49C, S1PR4, APOL5, MARCHF10, SLC6A5, NDUFC1, RETREG1, KRT6A, MORF4L2, OR8D1, PARG,
BORA, WFDC5, LHCGR, TMEM9, OR4C15, ATXN3L, CTR9, CDT1, SSMEM1, PRAME, CSF3, EFCAB12, KRTAP21-3, FSIP2, CEACAM18, LRRC55, PEBP1, WNT10A, HAPLN3, TRIM58, ACADSB, ZNF804A, FMO1, SVIP, GRIN2C,
MSTN, SKA1, ATP5F1A, OR6F1, SOX2, SIGLEC7, PITPNM3, PPP1R15B, PPIAL4A, LRRC3B, CEMIP, CFAP65, MMP10, PMAIP1, BTNL2, MOBP, NUP210L, MS4A10, FFAR4, CRTAM, LCE3E, KLF3, GRM5, MMP12, MRAP,
FAM168B, KCTD4, MAGEB5, OGDHL, SFXN2, TMEM59, AGMAT, PIM3, FAT3, TVP23A, DLL3, TAS2R1, PRR13, KCNA5, SDR9C7, CHRFAM7A, GFI1, POU2AF1, SPINT4, HTR1E, APOBEC3A_B, CABYR, TMEM233, OR51T1, KLF11,
HBD, SLC13A1, PAX9, CBLL2, IFNA4, ANKRD11, NEUROG2, CXCL11, KNCN, TDRD1, GPR12, H2BW1, VSX2, HBG1, RUVBL2, TMEM106A, DISP3, FAM133A, P2RX2, MC4R, KRTAP24-1, NELFCD, DDIAS, TUFM, UMAD1,
CASP5, SEMA3E, CA2, TMEM132C, OLAH, COMT, FASLG, KPNA7, UTP4, OR10X1, PKNOX2, OR4K15, POLR3GL, CNDP2, TTYH1, FNDC11, NPVF, RAB3IP, CDCA7, NR5A2, RTP5, ATP6V0A1, LRP2, TTC9B, MKX,
CS, DCAF8L1, ZNHIT3, URI1, UBD, KDM4D, SLC1A7, DSG4, DYNLL2, SCEL, IFT22, PLEKHS1, HOXD8, OR10K2, TRIM67, HNRNPK, RLN3, CFAP61, PARP3, SLC3A2, WIF1, RFPL4AL1, NFAM1, EXTL1, M1AP,
SALL1, GPR50, KNG1, TSACC, HSPA5, GARIN6, BBOX1, ST6GALNAC1, RPL6, ARHGAP40, BMP3, TAAR1, LHX6, G0S2, ALDH5A1, ATP13A5, CD101, SLC60A1, TMEM63C, EFCAB10, TMPRSS7, ST6GAL2, HIPK3, S100Z, PGK2,
SLFN12L, CDHR4, CALHM3, SLC38A2, GGN, SIRPD, BIRC7, DHH, ERN2, NOXO1, TNFAIP6, HAL, RNASEK, RAD9B, HYAL4, NMBR, C4B, TPPP2, ZBTB38, C1QTNF4, DDC, C1QTNF2, ZNF84, SFXN1, PLEKHD1,
UCN3, SULT1A4, TMEM167A, PCSK1, PPP1R10, IFNA8, PLEKHG7, OR56B4, TRABD2A, PRDM12, KRT16, OR8S1, SLC35F1, OTUD7A, WNT2B, TSPAN32, APTX, NXPE4, LDHC, AXDND1, ASTL, AHCY, ATP5PB, FAM9B, THSD7B,
ZAR1L, LYSET, CORO1C, GPC2, ZSWIM7, GHSR, TH, RPGRIP1, RPLP0, KRT28, E2F2, OR10K1, SPEF1, ABCB5, KRT27, PMCH, KDM1A, ASH2L, TGM5, TMEM37, CCDC12, HNRNPA1L2, MYF5, KIF2C, ZNF80,
SPATA31D1, TRARG1, TMEM176A, ITIH6, FST, KLHDC8A, PAQR5, MAT2B, OTOP3, SLC15A5, CLPSL2, NDP, LYZL4, ACAD9, TAS1R1, MUC6, ANGPTL6, DQX1, TKTL1, CNTF, SBK2, OR10Q1, AKAP8L, SLC7A4, UCP3,
LRRC53, SOFU1, TREML2, FANCE, CCDC42, HMX2, LYPD2, CDH22, RAB41, IFNA16, DNAJC25, UTP11, RBL2, MYH13, PRDM8, DRC8, SERF1B, ZNF474, SYT5, DCST1, HSP90AA1, PFN3, CABP4, VCF2, PPEF1,
IRS4, ACO1, KASH5, EIF4A2, TP53AIP1, ITPRIPL1, CIMIP4, IFNA10, GLI2, KNDC1, PRR7, CIMIP2C, SLC3A1, TRPM5, TMEM174, AK3, HMG20B, IDH3A, TMEM229B, KRTAP8-1, H1-7, OAT, DENND2C, TAFA3, NTN1,
NFE2L1, REM2, ZFP91, CCKBR, NSG2, POU3F3, KRT38, AGTR2, KRT1, NCR2, NELL2, NEURL1, CHST8, RYR3, KRT2, RESP18, RFPL4A, SAMD13, SPDYC, ECHS1, CCRL2, DDI1, TNXB, PTPRR, SCN4A,
DPYS, RGS2, SORCS3, ADGRB3, PBLD, PROKR2, HTR1D, GCM2, PRSS53, MEIS3, ADGRG4, CORO6, MLIP, AMACR, MAGEC1, SNX2, CARD14, AKAP1, ADIG, RPS18, RTL4, EXD1, IL17D, PRAC1, OVCH1,
UBQLNL, LPIN2, SP3, COX8C, IDS, MCIDAS, BHLHE23, FGF16, GALM, SCGB2B2, LYPD6, PLAAT1, TDRD12, GATM, FITM1, DDAH1, PRDX1, EFCAB3, KCNG1, SPOCK3, CFAP92, SLC25A3, SH2D6, TRIQK, PRR30,
KRT72, FAHD1, MYH2, RIMS2, RIIAD1, SPTBN2, F7, PIF1, GFM2, TMPRSS9, USF2, OR1S1, CRX, AKR7A3, SYNGR3, IFNA5, GPR139, CRISPLD1, OR51M1, KRT75, ZBED11, ASB4, CABP7, NONO, ZNF530,
ALDOB, ESR2, ODAD1, KRTAP23-1, TFAP2C, TAS2R42, GPR137C, GFRAL, MARCHF3, ARMH1, NNT, CR1L, CEACAM16, OR4X2, F9, CACNA1B, KLHL34, TRAIP, VIM, DCC, IFNA2, AMFR, MAPK8IP2, HBA2, SAMD7,
HSPD1, CMTM2, ABCD2, ANGPTL5, IFNA6, DAZAP2, SYNPR, CPSF4L, PADI3, RNF222, PRPF40A, CHIA, ACSS1, OR2M4, NLRP7, RWDD3, SGCB

Gene set: KIDNEY
